GO term: negative regulation of Wnt signaling pathway, calcium modulating pathway
Species: Danio rerio
Database: Gene Ontology annotations
Description: Any process that stops, prevents, or reduces the frequency, rate or extent of the series of molecular signals initiated by binding of a Wnt protein to a receptor on the surface of the target cell where activated receptors leads to an increase in intracellular calcium and activation of protein kinase C (PKC).
Identifier: GO:0045812
Synonyms: down regulation of frizzled-2 signaling pathway; down-regulation of frizzled-2 signaling pathway; downregulation of frizzled-2 signaling pathway; negative regulation of frizzled-2 signaling pathway; negative regulation of frizzled-2 signalling pathway; negative regulation of Wnt receptor signaling pathway, calcium modulating pathway
Parent terms: is a regulation of Wnt signaling pathway, calcium modulating pathway; is a negative regulation of non-canonical Wnt signaling pathway
Regulates: negatively regulates Wnt signaling pathway, calcium modulating pathway
Aspect: biological process
Evidence codes: IMP mutant phenotype

Genes annotated directly (1):
- rgs3a (regulator of G protein signaling 3a): acts upstream of or within, IMP PMID:20628572
